HOXC11 (Homo sapiens): relations recorded in MSigDB transcription factor motif sets

HOXC11 has its expression controlled by ARNT; ATP12A; BPTF; CREB1; CUX1; E4F1; EN1; FOXA1; FOXN1; FOXO1; GATA1; GATA3; GATA4; GTF2A1; GTF2A2; HNF1A; LEF1; LMO2; MAX; MAZ; MECOM; MYC; PAX2; PAX4; PBX1.
HOXC11 has its expression controlled by POU2F1; POU3F2; RREB1; SREBF1; TCF4; TEF; TLX2; ZIC1.